Organism: Homo sapiens
Source: miEAA, miRTarBase mature

microRNAs (19):
- hsa-miR-1245a
- hsa-miR-1271-3p
- hsa-miR-3173-5p
- hsa-miR-361-3p
- hsa-miR-3616-5p
- hsa-miR-370-3p
- hsa-miR-4763-5p
- hsa-miR-4795-5p
- hsa-miR-550a-3-5p
- hsa-miR-550a-5p
- hsa-miR-573
- hsa-miR-6779-3p
- hsa-miR-6799-3p
- hsa-miR-6802-3p
- hsa-miR-6893-3p
- hsa-miR-6894-3p
- hsa-miR-7108-3p
- hsa-miR-8079
- hsa-miR-93-3p

microRNA set: FOXH1
